# Hemifacial Myohyperplasia

Organism: Homo sapiens
Source: Rat Genome Database disease ontology annotations
Evidence codes: IAGP association of genotype and phenotype

Genes annotated directly (1):
- PIK3CA (phosphatidylinositol-4,5-bisphosphate 3-kinase catalytic subunit alpha): IAGP from OMIM; IAGP from ClinVar PMID:25741868

Identifier: DOID:9008475
Synonyms: Hypertrophy and asymmetry of the facial muscles
Parent terms: is a Facial Asymmetry
